Gene list: BT20
Species: Homo sapiens
Database: Harmonizome dataset CCLE Cell Line Gene Mutation Profiles
Description: Human, Caucasian, breast, carcinoma cell line. Morphology: epithelial-like; species: human, Caucasian female 74 years old; tissue: breast; tumor: carcinoma. (BRENDA Tissue and Enzyme Source Ontology, BTO_0001466)
Set type: cell line
Association: gene-cell line associations by mutation of gene in cell line
Measurement: gene mutation by hybrid capture sequencing

Genes (104):
- GPR119 (G protein-coupled receptor 119)
- AKAP12 (A-kinase anchoring protein 12)
- TP53 (tumor protein p53)
- TNRC6B (trinucleotide repeat containing adaptor 6B)
- PIK3C2G (phosphatidylinositol-4-phosphate 3-kinase catalytic subunit type 2 gamma)
- PIK3CA (phosphatidylinositol-4,5-bisphosphate 3-kinase catalytic subunit alpha)
- GRIN2A (glutamate ionotropic receptor NMDA type subunit 2A)
- ALS2 (alsin Rho guanine nucleotide exchange factor ALS2)
- PTTG1 (PTTG1 regulator of sister chromatid separation, securin)
- BLK (BLK proto-oncogene, Src family tyrosine kinase)
- TTBK1 (tau tubulin kinase 1)
- MECOM (MDS1 and EVI1 complex locus)
- ROCK2 (Rho associated coiled-coil containing protein kinase 2)
- CDKN2C (cyclin dependent kinase inhibitor 2C)
- MAP3K13 (mitogen-activated protein kinase kinase kinase 13)
- RPS6KB1 (ribosomal protein S6 kinase B1)
- TNFRSF11B (TNF receptor superfamily member 11b)
- CLTCL1 (clathrin heavy chain like 1)
- ADGRG4 (adhesion G protein-coupled receptor G4)
- CTBP2 (C-terminal binding protein 2)
- AFF3 (ALF transcription elongation factor 3)
- DYRK1A (dual specificity tyrosine phosphorylation regulated kinase 1A)
- NACA (nascent polypeptide associated complex subunit alpha)
- KAT6B (lysine acetyltransferase 6B)
- TMEM123 (transmembrane protein 123)
- GRIA3 (glutamate ionotropic receptor AMPA type subunit 3)
- MYH1 (myosin heavy chain 1)
- MLH1 (mutL homolog 1)
- RB1 (RB transcriptional corepressor 1)
- RIOK1 (RIO kinase 1)
- FANCF (FA complementation group F)
- KLK7 (kallikrein related peptidase 7)
- ROS1 (ROS proto-oncogene 1, receptor tyrosine kinase)
- CNTN6 (contactin 6)
- PPARGC1A (PPARG coactivator 1 alpha)
- PMS1 (PMS1 homolog 1, mismatch repair system component)
- BCL10 (BCL10 immune signaling adaptor)
- KDR (kinase insert domain receptor)
- PGR (progesterone receptor)
- EPHA6 (EPH receptor A6)
- ADAM17 (ADAM metallopeptidase domain 17)
- MAML3 (mastermind like transcriptional coactivator 3)
- GLG1 (golgi glycoprotein 1)
- EPHA5 (EPH receptor A5)
- THBS3 (thrombospondin 3)
- ADAM28 (ADAM metallopeptidase domain 28)
- WNK1 (WNK lysine deficient protein kinase 1)
- NEK3 (NIMA related kinase 3)
- LIFR (LIF receptor subunit alpha)
- MAP3K1 (mitogen-activated protein kinase kinase kinase 1)
- COL1A1 (collagen type I alpha 1 chain)
- HIF1A (hypoxia inducible factor 1 subunit alpha)
- RPS6KA5 (ribosomal protein S6 kinase A5)
- CYLD (CYLD lysine 63 deubiquitinase)
- VAV1 (vav guanine nucleotide exchange factor 1)
- NCAM1 (neural cell adhesion molecule 1)
- CYFIP1 (cytoplasmic FMR1 interacting protein 1)
- DNMT3B (DNA methyltransferase 3 beta)
- MN1 (MN1 proto-oncogene, transcriptional regulator)
- AURKC (aurora kinase C)
- RAP1GDS1 (Rap1 GTPase-GDP dissociation stimulator 1)
- VEGFC (vascular endothelial growth factor C)
- EPS15 (epidermal growth factor receptor pathway substrate 15)
- SMURF1 (SMAD specific E3 ubiquitin protein ligase 1)
- TCF21 (transcription factor 21)
- ITPR2 (inositol 1,4,5-trisphosphate receptor type 2)
- MALT1 (MALT1 paracaspase)
- FN1 (fibronectin 1)
- TTN (titin)
- PIP4K2A (phosphatidylinositol-5-phosphate 4-kinase type 2 alpha)
- FLI1 (Fli-1 proto-oncogene, ETS transcription factor)
- HSP90B1 (heat shock protein 90 beta family member 1)
- NFKBIA (NFKB inhibitor alpha)
- PTPRC (protein tyrosine phosphatase receptor type C)
- MSI2 (musashi RNA binding protein 2)
- ILK (integrin linked kinase)
- MAPKBP1 (mitogen-activated protein kinase binding protein 1)
- NRK (Nik related kinase)
- AAK1 (AP2 associated kinase 1)
- NAV3 (neuron navigator 3)
- CACNB2 (calcium voltage-gated channel auxiliary subunit beta 2)
- RAG1 (recombination activating 1)
- BRCA2 (BRCA2 DNA repair associated)
- NSD1 (nuclear receptor binding SET domain protein 1)
- NPR2 (natriuretic peptide receptor 2)
- SPP1 (secreted phosphoprotein 1)
- LRP1B (LDL receptor related protein 1B)
- CSMD3 (CUB and Sushi multiple domains 3)
- ESR2 (estrogen receptor 2)
- BIRC5 (baculoviral IAP repeat containing 5)
- MCM3AP-AS1 (MCM3AP antisense RNA 1)
- PGGT1B (protein geranylgeranyltransferase type I subunit beta)
- HIPK3 (homeodomain interacting protein kinase 3)
- MAF (MAF bZIP transcription factor)
- CREB3L2 (cAMP responsive element binding protein 3 like 2)
- CXCL12 (C-X-C motif chemokine ligand 12)
- MAP3K14 (mitogen-activated protein kinase kinase kinase 14)
- VPS13B (vacuolar protein sorting 13 homolog B)
- ALPK2 (alpha kinase 2)
- BIRC6 (baculoviral IAP repeat containing 6)
- CDK11B (cyclin dependent kinase 11B)
- HNF1A (HNF1 homeobox A)
- CEP43 (centrosomal protein 43)
- PKHD1 (PKHD1 ciliary IPT domain containing fibrocystin/polyductin)
